Organism: Homo sapiens
Source: miEAA, NPInter mature

microRNAs (1):
- hsa-miR-324-3p

microRNA set: MYOD1
